# clathrin-dependent endocytosis

Organism: Drosophila melanogaster
Source: Gene Ontology annotations
Aspect: biological process
Evidence codes: IBA biological aspect of ancestor; IDA direct assay; IEA electronic annotation; IMP mutant phenotype; ISS sequence or structural similarity

An endocytosis process that begins when material is taken up into clathrin-coated pits, which then pinch off to form clathrin-coated endocytic vesicles.

Genes annotated directly (15):
- WASp (WASp): involved in, IMP PMID:17014698
- shi (shibire): involved in, IMP PMID:17014698
- CG8176 (uncharacterized protein): involved in, ISS; IBA
- stnB (stoned B): involved in, IBA
- Cubn (Cubilin): involved in, IMP (part of renal protein absorption) PMID:34738617
- lap (like-AP180): involved in, IEA; IBA
- Clc (Clathrin light chain): involved in, IDA PMID:17014698; IBA
- lqf (liquid facets): involved in, IMP PMID:29195077; IBA
- aux (auxilin): involved in, IMP PMID:18466624
- AP-2mu (Adaptor Protein complex 2, mu subunit): involved in, IBA
- AP-2alpha (Adaptor Protein complex 2, alpha subunit): involved in, IEA; IBA
- Amnionless (amnionless): involved in, IMP (part of renal protein absorption) PMID:34738617
- AP-2sigma (Adaptor Protein complex 2, sigma subunit): involved in, IEA
- Dab (Disabled): involved in, IDA PMID:21606364
- Cubn2 (Cubilin 2): involved in, IMP (part of renal protein absorption) PMID:34738617

Further genes annotated to more specific terms (10):
- Dap160 (Dynamin associated protein 160)
- DCTN2-p50 (Dynactin 2, p50 subunit)
- EndoA (Endophilin A)
- EndoB (Endophilin B)
- fwe (flower)
- Lis-1 (Lissencephaly-1)
- Rab5 (Rab5)
- Rab7 (Rab7)
- Synj (Synaptojanin)
- Syt1 (Synaptotagmin 1)

Identifier: GO:0072583
Synonyms: clathrin coated pit-dependent endocytosis; clathrin-mediated endocytosis; CME
Parent terms: is a receptor-mediated endocytosis
Child terms with annotated genes: clathrin-dependent endocytosis involved in vitellogenesis (6); clathrin-dependent synaptic vesicle endocytosis (7)
